Organism: Homo sapiens
Source: Harmonizome dataset GO Biological Process Annotations
Set type: biological process
Association: gene-biological process associations from curated gene annotations
Measurement: association by literature curation

Genes (13):
ADRA2A, ADRA2B, ADRA2C, AGTR2, C5, CHGA, CNR1, CRH, CRHR1, DRD2, GCK, P2RY1, P2RY12

Gene set: negative regulation of catecholamine secretion
Any process that stops, prevents, or reduces the frequency, rate or extent of the regulated release of a catecholamine. (Gene Ontology, GO_0033604)
Link: http://amigo.geneontology.org/amigo/term/GO:0033604
